Set: PTPN21
Species: Homo sapiens
Database: Harmonizome dataset Pathway Commons Protein-Protein Interactions
Description: protein tyrosine phosphatase, non-receptor type 21. The protein encoded by this gene is a member of the protein tyrosine phosphatase (PTP) family. PTPs are known to be signaling molecules that regulate a variety of cellular processes including cell growth, differentiation, mitotic cycle, and oncogenic transformation. This PTP contains an N-terminal domain, similar to cytoskeletal- associated proteins including band 4.1, ezrin, merlin, and radixin. This PTP was shown to specially interact with BMX/ETK, a member of Tec tyrosine kinase family characterized by a multimodular structures including PH, SH3, and SH2 domains. The interaction of this PTP with BMX kinase was found to increase the activation of STAT3, but not STAT2 kinase. Studies of the similar gene in mice suggested the possible roles of this PTP in liver regeneration and spermatogenesis. [provided by RefSeq, Jul 2008] (NCBI Entrez Gene Database, 11099)
Link: http://www.ncbi.nlm.nih.gov/gene/11099
Set type: interacting protein
Association: protein-protein associations from low-throughput or high-throughput protein-protein interaction data
Measurement: association by data aggregation

Genes (5):
- BMX (BMX non-receptor tyrosine kinase)
- SRC (SRC proto-oncogene, non-receptor tyrosine kinase)
- KIF1C (kinesin family member 1C)
- AKAP1 (A-kinase anchoring protein 1)
- TEC (tec protein tyrosine kinase)
